Gene set: BARX1 human tf ARCHS4 coexpression
Species: Homo sapiens
Database: Enrichr library ARCHS4 TFs Coexp
Set type: genes whose expression correlates most with the named gene across public RNA-seq samples
Resource: http://amp.pharm.mssm.edu/archs4

Genes (299):
A4GALT, AARS2, ABCB10, ABCD1, ABL1, AC009133.22, ACTN4, AD000091.3, ADAM15, ADGRA2, AHRR, AK2, AKT1S1, AKT2, AL590762.7, ALYREF, ANAPC2, ANTXR1, APH1A, ARHGDIA, ARHGEF2, ASS1, ATAD3A, ATP13A1, AZU1,
B4GALT2, BAG6, BAHCC1, BHLHE22, BLTP2, BMP8B, BOP1, BSG, CALR, CAP1, CAPN15, CARM1, CCAR2, CCKAR, CCT3, CDC20, CDKN2A, CDKN2C, CDT1, CEBPA, CENPB, CHERP, CHI3L1, CLEC11A, CLPB,
CLPTM1L, CLTA, CLUH, COL8A2, COL9A2, COLGALT1, CRTAP, CTAG2, CTPS1, CTSG, DAZAP1, DCAF12L1, DCAF15, DCAF4L1, DDX1, DDX54, DHX37, DLX4, DPP7, DUS1L, E2F1, ECEL1, EEF2, EIF3B, EIF3C,
EIF4G1, ENTR1, ERF, EXO5, FARSA, FASN, FBXL19, FIBCD1, FOXK2, FOXM1, FSCN1, FUT4, GAA, GALNT2, GANAB, GCN1, GFI1, GFRA2, GIPC3, GJD3, GLO1, GPAA1, GPS1, GPX1, GRIN2D,
GTF3C1, HCFC1, HDGF, HGH1, HMG20B, HMGN2P6, HMX1, HNRNPL, HNRNPU, HNRNPUL1, HOMER3, HPDL, HYAL3, HYOU1, INCENP, INPPL1, INTS1, IPO4, IQGAP3, IRAK1, IRF2BP1, IRX3, ISOC2, KDM4A, KHSRP,
KIAA0930, KIAA2013, KIF2C, KIFC1, KLF16, LMNB1, LMNB2, LONP1, LRATD1, LRFN4, LY6K, MAFG, MAZ, MBD3, MCM2, MEF2D, MFSD2A, MLNR, MOGS, MRC2, MRPL12, MRPL37, MSLNL, MYBBP1A, MYBL2,
NACC1, NAGA, NBAS, NCLN, NELFB, NFYC, NKD2, NKX2-4, NLE1, NLRX1, NOC2L, NOL6, NOMO1, NOMO2, NPY4R2, NTN3, NUP210, NXF3, OTX1, P2RY2, P3H1, P4HB, PABPC4, PCNX3, PES1,
PHOX2B, PIEZO1, PITX1, PLEKHG4, PLK1, PLOD3, PLPPR3, PLXNB2, POLD1, POLRMT, PPAN-P2RY11, PPP1R27, PPP6R1, PPT1, PRCC, PRKCSH, PRPF19, PRRC2A, PRSS12, PRSS56, PSMD3, PTBP1, PTDSS1, PYCR1, RABL6,
RAVER1, RBM42, RECQL4, REM1, RET, RHOV, RNF40, RNH1, RNPEP, RPL8, RPS6KA4, RPSA, RPTOR, RUMY3, SAMD11, SAMD4B, SAPCD2, SCAF1, SCARB1, SCRIB, SDF4, SEC16A, SEC61A1, SENP3, SETD1A,
SETDB1, SF3A2, SF3B4, SHOX2, SIGMAR1, SIX2, SLC16A3, SLC25A10, SLC25A6, SLC2A4RG, SLC35B2, SLC38A10, SLC38A12, SLC39A7, SLC4A2, SLC52A2, SLC75A1, SMAD6, SMG5, SMPD4, SP9, SPINDOC, SRF, SRGN, SRM,
SSRP1, STRN4, SUPT5H, SYDE1, SYMPK, SZRD1, TAOK2, THOP1, TIFAB, TKTL1, TLN1, TLX2, TLX3, TMEM250, TMPRSS15, TOMM40, TONSL, TOP1MT, TPCN1, TRAF7, TRAP1, TRIM28, TRPM2, TTC7A, TTLL12,
TUBB4B, TUFM, U2AF2, UBA1, UBAP2L, UBE2M, UBE2S, UBTF, UPF1, USP19, VARS1, WDR5, WIZ, XAB2, YBX1, ZAR1, ZMPSTE24, ZNF469, ZNF598, ZNF646, ZNF768, ZNF777, ZNF787, ZNF865
